Gene set: CD226
Species: Homo sapiens
Database: Harmonizome dataset Pathway Commons Protein-Protein Interactions
Description: CD226 molecule. This gene encodes a glycoprotein expressed on the surface of NK cells, platelets, monocytes and a subset of T cells. It is a member of the Ig-superfamily containing 2 Ig-like domains of the V-set. The protein mediates cellular adhesion of platelets and megakaryocytic cells to vascular endothelial cells. The protein also plays a role in megakaryocytic cell maturation. Alternative splicing results in multiple transcript variants. [provided by RefSeq, Jan 2015] (NCBI Entrez Gene Database, 10666)
Link: http://www.ncbi.nlm.nih.gov/gene/10666
Set type: interacting protein
Association: protein-protein associations from low-throughput or high-throughput protein-protein interaction data
Measurement: association by data aggregation

Genes (6):
- FYN (FYN proto-oncogene, Src family tyrosine kinase)
- ITGB2 (integrin subunit beta 2)
- NECTIN2 (nectin cell adhesion molecule 2)
- PRKCA (protein kinase C alpha)
- PVR (PVR cell adhesion molecule)
- UBC (ubiquitin C)
